nuclear pre-replicative complex
Schizosaccharomyces pombe, Gene Ontology annotations

A protein-DNA complex assembled at eukaryotic DNA replication origins during late mitosis and G1, allowing the origin to become competent, or 'licensed', for replication. The complex normally includes the origin recognition complex (ORC), Cdc6, Cdt1 and the MiniChromosome Maintenance (Mcm2-7) proteins.

Identifier: GO:0005656
Synonyms: eukaryotic pre-replicative complex
Parent terms: is a pre-replicative complex; is a nuclear protein-containing complex; part of nucleoplasm
Aspect: cellular component
Evidence codes: IBA biological aspect of ancestor; IC inferred by curator; IEA electronic annotation; ISO sequence orthology

Genes annotated directly (15):
- mcm2 (MCM DNA helicase complex subunit Mcm2): part of, IC PMID:9366552; IEA
- cdc18 (MCM loader): part of, ISO
- crb3 (rixosome complex WD repeat subunit Crb3): part of, IBA
- cdt1 (DNA replication licensing factor Cdt1): part of, ISO
- orc2 (origin recognition complex subunit Orc2): part of, IC PMID:10535928
- orc6 (origin recognition complex subunit Orc6): part of, IC PMID:10535928
- mcm6 (MCM DNA helicase complex subunit Mcm6): part of, IC PMID:9366552; IEA
- mcm3 (MCM DNA helicase complex subunit Mcm3): part of, IC PMID:9366552; IEA
- orc3 (origin recognition complex subunit Orp3): part of, IBA
- mcm7 (DNA replication licensing factor Mcm7): part of, IC PMID:9366552; IEA
- mcm5 (MCM DNA helicase complex subunit Mcm5): part of, IC PMID:9366552; IEA
- orc5 (origin recognition complex subunit Orc5): part of, IC PMID:10535928
- mcm4 (MCM DNA helicase complex subunit Mcm4): part of, IC PMID:9366552; IEA
- orc4 (origin recognition complex subunit Orc4): part of, IC PMID:10535928
- orc1 (origin recognition complex subunit Orc1): part of, IC PMID:10535928
